Organism: Mus musculus
Source: Enrichr library Tabula Muris
Set type: marker genes of a cell type
Resource: https://tabula-muris.ds.czbiohub.org/

Genes (87):
Crip2 Calcrl Hbegf Ly6e Junb Cbfa2t3 Sertad1 Thbd Plscr4 Fas Gnb1 Klf4 Adamts1 Mmrn2 Egfl7 Slfn5 Lmna Sbno2 Nrp1 Socs3 Epas1 Plscr2 Efnb2 Lrrc32 Klf7
Apold1 Ptprb Kdm6b Ifitm3 Cdh5 Dusp3 Ets2 Nos3 Rhob Plat Emcn Palmd Pi16 Alox12 Eng Gimap6 Dusp1 Irf1 Fabp4 Pecam1 Flt1 Ushbp1 Klf13 Tm4sf1 Gja4
Nherf2 S1pr1 Pbx1 Cdkn1a Sgk1 Tbx3 Sox17 Klf2 Ubc Hspb1 Hspa1a Cd200 Ier3 Ehd4 Rsad2 Tnfrsf10b Jun Rasgrp3 Rasip1 Taf7 Unc45b Tie1 Nup210l Plk2 Fosb
Tek Dkk2 Erg Esam Ier2 Clic4 Ica1l Ece1 Lrrc8a Egr1 Podxl Rasd1

Gene set: Endothelial Cell Kidney CL:0000115
